MAPK10 (mitogen-activated protein kinase 10)
Homo sapiens, KEA3, PhosphoNetworks.rawKSI library

Content: substrates found on protein microarrays (PhosphoNetworks)

Substrates (94):
- ABI2 (abl interactor 2)
- ANKS1A (ankyrin repeat and sterile alpha motif domain containing 1A)
- ASAP2 (ArfGAP with SH3 domain, ankyrin repeat and PH domain 2)
- ASAP3 (ArfGAP with SH3 domain, ankyrin repeat and PH domain 3)
- ATF2 (activating transcription factor 2)
- ATF6 (activating transcription factor 6)
- ATF7 (activating transcription factor 7)
- BFAR (bifunctional apoptosis regulator)
- CBL (Cbl proto-oncogene)
- CCDC97 (coiled-coil domain containing 97)
- CHGB (chromogranin B)
- CPTP (ceramide-1-phosphate transfer protein)
- CSDC2 (cold shock domain containing C2)
- CSDE1 (cold shock domain containing E1)
- CSRP1 (cysteine and glycine rich protein 1)
- CSRP3 (cysteine and glycine rich protein 3)
- CSTF2T (cleavage stimulation factor subunit 2 tau variant)
- DAXX (death domain associated protein)
- EIF4B (eukaryotic translation initiation factor 4B)
- EIF4H (eukaryotic translation initiation factor 4H)
- ELK1 (ETS transcription factor ELK1)
- ETFB (electron transfer flavoprotein subunit beta)
- ETS1 (ETS proto-oncogene 1, transcription factor)
- EXOSC7 (exosome component 7)
- FIP1L1 (factor interacting with PAPOLA and CPSF1)
- GATA3 (GATA binding protein 3)
- GDI2 (GDP dissociation inhibitor 2)
- GNA12 (G protein subunit alpha 12)
- GPBP1 (GC-rich promoter binding protein 1)
- GPBP1L1 (GC-rich promoter binding protein 1 like 1)
- HAGH (hydroxyacylglutathione hydrolase)
- HCLS1 (hematopoietic cell-specific Lyn substrate 1)
- HLCS (holocarboxylase synthetase)
- IRF3 (interferon regulatory factor 3)
- KHDC4 (KH domain containing 4, pre-mRNA splicing factor)
- LAS1L (LAS1 like ribosome biogenesis factor)
- LIG1 (DNA ligase 1)
- MAGEB6 (MAGE family member B6)
- MAP2K7 (mitogen-activated protein kinase kinase 7)
- MDM2 (MDM2 proto-oncogene)
- MDM4 (MDM4 regulator of p53)
- MEF2A (myocyte enhancer factor 2A)
- MEIS2 (Meis homeobox 2)
- METTL3 (methyltransferase 3, N6-adenosine-methyltransferase complex catalytic subunit)
- MPP1 (MAGUK p55 scaffold protein 1)
- MTA1 (metastasis associated 1)
- NDUFB4 (NADH:ubiquinone oxidoreductase subunit B4)
- NECAB1 (N-terminal EF-hand calcium binding protein 1)
- NFATC3 (nuclear factor of activated T cells 3)
- NMRAL1 (NmrA like redox sensor 1)
- NNT (nicotinamide nucleotide transhydrogenase)
- NOC2L (NOC2 like nucleolar associated transcriptional repressor)
- NUAK1 (NUAK family kinase 1)
- NUP133 (nucleoporin 133)
- PITX1 (paired like homeodomain 1)
- PLG (plasminogen)
- POU6F1 (POU class 6 homeobox 1)
- PPIE (peptidylprolyl isomerase E)
- PRKAR1A (protein kinase cAMP-dependent type I regulatory subunit alpha)
- PRKCD (protein kinase C delta)
- R3HDM2 (R3H domain containing 2)
- RBM17 (RNA binding motif protein 17)
- RXRG (retinoid X receptor gamma)
- SAFB2 (scaffold attachment factor B2)
- SARS1 (seryl-tRNA synthetase 1)
- SENP1 (SUMO specific peptidase 1)
- SF3B1 (splicing factor 3b subunit 1)
- SMPX (small muscle protein X-linked)
- SNUPN (snurportin 1)
- SPAG7 (sperm associated antigen 7)
- SRA1 (steroid receptor RNA activator 1)
- SRXN1 (sulfiredoxin 1)
- SSBP4 (single stranded DNA binding protein 4)
- STUB1 (STIP1 homology and U-box containing protein 1)
- TBC1D10B (TBC1 domain family member 10B)
- TBR1 (T-box brain transcription factor 1)
- TBX20 (T-box transcription factor 20)
- TCEAL6 (transcription elongation factor A like 6)
- TDP2 (tyrosyl-DNA phosphodiesterase 2)
- TRIM24 (tripartite motif containing 24)
- TRIM26 (tripartite motif containing 26)
- TRIM28 (tripartite motif containing 28)
- TSC22D4 (TSC22 domain family member 4)
- UBB (ubiquitin B)
- UBXN1 (UBX domain protein 1)
- WWTR1 (WW domain containing transcription regulator 1)
- XRCC4 (X-ray repair cross complementing 4)
- ZBTB18 (zinc finger and BTB domain containing 18)
- ZC3H7A (zinc finger CCCH-type containing 7A)
- ZCCHC8 (zinc finger CCHC-type containing 8)
- ZHX1 (zinc fingers and homeoboxes 1)
- ZNF280D (zinc finger protein 280D)
- ZNF428 (zinc finger protein 428)
- ZYX (zyxin)
